Organism: Candidozyma auris
Source: Gene Ontology annotations
Aspect: molecular function
Evidence codes: IEA electronic annotation

Genes annotated directly (1):
- B9J08_002458: enables, IEA

GO term: histone H4K5 acetyltransferase activity
Catalysis of the reaction: acetyl-CoA + histone H4 L-lysine (position 5) = CoA + histone H4 N6-acetyl-L-lysine (position 5).
Identifier: GO:0043995
Synonyms: histone acetylase activity (H4-K5 specific); histone acetyltransferase activity (H4-K5 specific); histone lysine N-acetyltransferase activity (H4-K5 specific)
Parent terms: is a histone H4 acetyltransferase activity
